Organism: Danio rerio
Source: Alliance of Genome Resources disease annotations
Evidence codes: IEA electronic annotation

Associated genes (2):
- nr6a1b (nuclear receptor subfamily 6, group A, member 1b): implicated via orthology, IEA based on NR6A1 (Hsa)
- nr6a1a (nuclear receptor subfamily 6, group A, member 1a): implicated via orthology, IEA based on NR6A1 (Hsa)

Disease: oculovertebral syndrome
A syndrome characterized by variable expressivity of uveal coloboma, often associated with other ocular abnormalities, and missing vertebrae in the thoracic and/or lumber spine that has material basis in heterozygous mutation in the NR6A1 gene on chromosome 9q33.
Identifier: DOID:0070822
Synonyms: OVS
Parent terms: is a autosomal dominant disease; is a syndrome; is a Musculoskeletal Abnormalities; is a Eye Abnormalities
